Organism: Homo sapiens
Source: DGIdb

Targets (7):
- CYP2D6 (cytochrome P450 family 2 subfamily D member 6 (gene/pseudogene)): DTC
- PTGS1 (prostaglandin-endoperoxide synthase 1): inhibitor; ChEMBL
- PTGS2 (prostaglandin-endoperoxide synthase 2): inhibitor; ChEMBL
- CYP2C9 (cytochrome P450 family 2 subfamily C member 9): DTC
- CYP2C19 (cytochrome P450 family 2 subfamily C member 19): DTC
- CYP3A4 (cytochrome P450 family 3 subfamily A member 4): DTC
- CYP1A2 (cytochrome P450 family 1 subfamily A member 2): DTC

Compound: GLAFENINE
